# Temsirolimus-Down Sars-Cov-2-S1-1

Organism: Homo sapiens
Source: Enrichr library Enrichr Users Contributed Lists 2020
Set type: gene lists contributed by users
Resource: https://maayanlab.cloud/Enrichr

Up-regulated or higher (62):
B2M, BIRC3, BST2, CCL5, CD68, CFB, CFH, CTSS, CX3CL1, CXCL10, CXCL11, CYLD, DDX60, DHX58, DTX3L, EPSTI1, ERAP1, FZD4, GBP1, GBP2, GBP3, HERC6, ICAM1, IFI35, IFI44,
IFI44L, IFIH1, IFIT1, IFIT1B, IFIT2, IFIT3, IFITM2, IFITM3, IRF1, IRF7, ISG15, LAMP3, LGMN, MX1, MX2, NMI, OASL, PDGFRL, PIK3AP1, PMAIP1, PML, PRKD2, RSAD2, RTP4, SAMD9L,
SAMHD1, SP110, TAPBPL, TLR3, TMEM140, TRANK1, TXNIP, UBN2, USP18, USP41P, WFDC5, XAF1
